# PMC2644070__F2

Organism: Homo sapiens
Source: Harmonizome dataset PFOCR Pathway Figure Associations 2024
Set type: pathway
Association: protein-pathway associations extracted from figures in published literature
Measurement: association by literature curation

Homologies between mammalian and insect immune defense pathways (Pathway Figure Optical Character Recognition, )

Genes (7):
- FADD (Fas associated via death domain)
- IRAK4 (interleukin 1 receptor associated kinase 4)
- TAB2 (TGF-beta activated kinase 1 (MAP3K7) binding protein 2)
- TRADD (TNFRSF1A associated via death domain)
- TRAF1 (TNF receptor associated factor 1)
- TRAF2 (TNF receptor associated factor 2)
- TRAF6 (TNF receptor associated factor 6)

Study: PMC2644070
Link: https://pfocr.wikipathways.org/figures/PMC2644070__F2.html
